klotho
Homo sapiens, Harmonizome dataset GeneRIF Biological Term Annotations

Set type: biological term
Association: gene-biological term associations from literature-supported statements describing functions of genes
Measurement: association by literature curation

Genes (37):
AGT, ANXA2, APOE, BMP6, CALCA, CDKN1A, CTNNB1, EGR1, FGF1, FGF19, FGF2, FGF21, FGF23, IGF1, IGF1R, KCNH2, KCNJ1, KDR, KL, KLB, MIR504, MTOR, NFKB1, PAK1, PPARG,
RASAL1, RIGI, SIRT1, TGFB1, TNF, TP53, TRPV5, TRPV6, VDR, VEGFA, WNT5A, ZIC1
